# C-fiber

Organism: Rattus norvegicus
Source: Gene Ontology annotations
Aspect: cellular component
Evidence codes: IDA direct assay; IEA electronic annotation; ISO sequence orthology

The axon of a dorsal root ganglion cell that are responsive to pain and temperature. C-fibers are small in diameter (0.2-1.5 um) and unmyelinated.

Genes annotated directly (5):
- Il10ra (interleukin 10 receptor subunit alpha): located in, IDA PMID:28628078
- Prph (peripherin): located in, ISO
- Scn10a (sodium voltage-gated channel alpha subunit 10): located in, IEA; ISO
- Ccl2 (C-C motif chemokine ligand 2): located in, IDA PMID:18076762
- Scn11a (sodium voltage-gated channel alpha subunit 11): located in, ISO

Identifier: GO:0044299
Synonyms: C-fibre
Parent terms: is a axon
